Organism: Homo sapiens
Source: Harmonizome dataset DisGeNET Gene-Disease Associations
Set type: disease
Association: gene-disease associations curated from genetic association studies
Measurement: genetic association by data aggregation from genome-wide association and other genetic association studies

Genes (25):
BRS3, PTHLH, CALCR, PTH1R, GPR42, IL6, EGFR, CYP27B1, IFNG, LPAR2, FGF23, CCL3, PTH, TNFSF11, CASR, TNF, AREG, ADRA1A, CALCA, EDNRA, ADRA2B, MSMB, SSTR4, ACKR3, CXCR6

Gene list: Humoral Hypercalcemia Of Malignancy (Disorder)
Link: https://www.disgenet.org/browser/0/1/0/C0149911
